metacestode
Homo sapiens, Harmonizome dataset TISSUES Text-mining Tissue Protein Expression Evidence Scores

The larval (metacestode) stage of the tapeworm Echinococcus multilocularis. (BRENDA Tissue and Enzyme Source Ontology, BTO_0000859)

Set type: tissue
Association: protein-tissue associations from automated text-mining of biomedical literature
Measurement: association by text-mining

Genes (101):
SKIC8 ITFG1 EML1 SLITRK1 GPI NAXE POMGNT1 RPL37 SHE NDUFV2 WIPI1 TXN MED28 ALPG ALPL ALPP UBR5 CD4 CD79A IL17RB NELFCD TSPO CTSL PSMA2 RALB
ATG4C LGALS7 ALB PTDSS1 MAEA TFEB EMP2 DDO MGAT4C DYNLL1 CCL26 IL31 TACSTD2 MRC1 ALDOC SNHG12 ALDOB LAP3 ATG12 CCL22 YWHAE ALDOA GSTA3 GSTA4 GSTA2
GSTA1 CCL24 SLC35B2 ZMPSTE24 CCL17 BOC GSTM2 PTPRN2 UGP2 GOT2 RPSA TGFB1 HPGDS LGALS3 CALR CFL1 GAPDH TPO DCLK3 CD86 CCL18 HLA-DPB1 AURKA STAB2 SULT1E1
HLA-DRB1 CSF2RA CCL13 EPGN CCL5 MAP2K3 CDIPT IL10 FN1 CCL7 CASP3 SAR1A CLEC3A APRT TBP IARS1 RALA KMT2A TGFBR1 DNTT PFKM PYY MGAM NPS CARD17P
PPY
